small adenohypophysis
Rattus norvegicus, Rat Genome Database, Mammalian Phenotype annotations

reduced size of the anterior part of the pituitary that secretes a variety of hormones

Identifier: MP:0008321
Synonyms: decreased adenohypophysis size; small adenophysis; small anterior pituitary lobe
Parent terms: is a abnormal adenohypophysis morphology

Genes whose perturbation gives this phenotype (1):
- Tg (thyroglobulin): PMID:11089535; PMID:3366187
